Organism: Homo sapiens
Source: Harmonizome dataset HMDB Metabolites of Enzymes
Set type: metabolite
Association: protein-metabolite associations by manual literature curation
Measurement: association by literature curation

Genes (34):
- P4HB (prolyl 4-hydroxylase subunit beta)
- SLC27A1 (solute carrier family 27 member 1)
- PNLIPRP1 (pancreatic lipase related protein 1)
- LIPE (lipase E, hormone sensitive type)
- CES1 (carboxylesterase 1)
- MOGAT2 (monoacylglycerol O-acyltransferase 2)
- PNPLA4 (patatin like domain 4, phospholipase and triacylglycerol lipase)
- MGLL (monoglyceride lipase)
- CPT2 (carnitine palmitoyltransferase 2)
- LPL (lipoprotein lipase)
- PNLIP (pancreatic lipase)
- APOC3 (apolipoprotein C3)
- APOE (apolipoprotein E)
- PLB1 (phospholipase B1)
- CETP (cholesteryl ester transfer protein)
- LIPF (lipase F, gastric type)
- PNLIPRP2 (pancreatic lipase related protein 2 (gene/pseudogene))
- MOGAT3 (monoacylglycerol O-acyltransferase 3)
- APOA4 (apolipoprotein A4)
- CPT1A (carnitine palmitoyltransferase 1A)
- APOA5 (apolipoprotein A5)
- DGAT2 (diacylglycerol O-acyltransferase 2)
- MTTP (microsomal triglyceride transfer protein)
- LIPC (lipase C, hepatic type)
- CEL (carboxyl ester lipase)
- APOA1 (apolipoprotein A1)
- APOB (apolipoprotein B)
- CPT1B (carnitine palmitoyltransferase 1B)
- LIPG (lipase G, endothelial type)
- DGAT1 (diacylglycerol O-acyltransferase 1)
- MOGAT1 (monoacylglycerol O-acyltransferase 1)
- LIPA (lipase A, lysosomal acid type)
- CD36 (CD36 molecule (CD36 blood group))
- PNPLA3 (patatin like domain 3, 1-acylglycerol-3-phosphate O-acyltransferase)

Gene list: TG(20:3n6/20:3(5Z,8Z,11Z)/22:4(7Z,10Z,13Z,16Z))
Link: http://www.hmdb.ca/metabolites/HMDB53800
